Relations of Homo sapiens ATOH7 in curated interaction databases, through Pathway Commons

ATOH7 interacts with TCF3 (IntAct) [PMID 31696227]; TCF4 (IntAct/BioGRID) [PMID 32296183].